# positive regulation of synapse pruning

Organism: Macaca mulatta
Source: Gene Ontology annotations
Aspect: biological process
Evidence codes: IEA electronic annotation

Any process that activates or increases the frequency, rate or extent of synapse pruning.

Genes annotated directly (1):
- TREM2 (triggering receptor expressed on myeloid cells 2): involved in, IEA

Identifier: GO:1905808
Synonyms: up regulation of synapse disassembly; up-regulation of synapse disassembly; upregulation of synapse disassembly
Parent terms: is a positive regulation of cellular component organization; is a regulation of synapse pruning
Regulates: positively regulates synapse pruning
